mitotic spindle midzone
Gallus gallus, Gene Ontology annotations

The area in the center of the anaphase spindle consisting of microtubules, microtubule bundling factors and kinesin motors where the spindle microtubules from opposite poles overlap in an antiparallel manner.

Identifier: GO:1990023
Parent terms: is a spindle midzone; part of mitotic spindle
Aspect: cellular component
Evidence codes: IBA biological aspect of ancestor; IEA electronic annotation

Genes annotated directly (4):
- KIF18A (kinesin family member 18A): is active in, IBA | located in, IEA
- PRC1 (protein regulator of cytokinesis 1): is active in, IBA
- MAP10 (microtubule associated protein 10): is active in, IBA | located in, IEA
- KIF18B (kinesin family member 18B): is active in, IBA

Genes annotated directly: located in, IEA (6):
RCC2, CTTN, KIF20B, NUMA1, HNRNPU, CENPE
